aldehyde oxidase activity
Mus musculus, Gene Ontology annotations

Catalysis of the reaction: an aldehyde + O2 + H2O = a carboxylate + H2O2 + H+.

Identifier: GO:0004031
Parent terms: is a oxidoreductase activity, acting on the aldehyde or oxo group of donors, oxygen as acceptor
Child terms with annotated genes: pyridoxal oxidase activity (1); aryl-aldehyde oxidase activity (1)
Aspect: molecular function
Evidence codes: EXP inferred from experiment; IBA biological aspect of ancestor; IDA direct assay; IEA electronic annotation; ISA sequence alignment; ISO sequence orthology; ISS sequence or structural similarity

Genes annotated directly (5):
- Adh7 (alcohol dehydrogenase 7 (class IV), mu or sigma polypeptide): enables, ISO
- Aox1 (aldehyde oxidase 1): enables, IDA (has input all-trans-retinal) PMID:10190983; IDA (has input benzaldehyde; has input all-trans-retinal) PMID:19401776; IDA (part of NAD+ catabolic process) PMID:4256441; IDA PMID:518535; 4 more
- Aox2 (aldehyde oxidase 2): enables, IDA (has input all-trans-retinal; has input benzaldehyde; has input octanal) PMID:15383531; IEA; ISS; IBA
- Aox3 (aldehyde oxidase 3): enables, IDA PMID:11562361; IDA (has input all-trans-retinal) PMID:11562361; EXP PMID:21705476; IDA PMID:23019336; 5 more
- Aox4 (aldehyde oxidase 4): enables, EXP PMID:18981221; IDA (has input all-trans-retinal) PMID:18981221; IEA; ISS; 2 more
